NFRKB
Homo sapiens, Harmonizome dataset Pathway Commons Protein-Protein Interactions

nuclear factor related to kappaB binding protein.  (NCBI Entrez Gene Database, 4798)

Link: http://www.ncbi.nlm.nih.gov/gene/4798
Set type: interacting protein
Association: protein-protein associations from low-throughput or high-throughput protein-protein interaction data
Measurement: association by data aggregation

Genes (79):
ACTL6A, ACTR5, ACTR6, ACTR8, ADRM1, BRD8, CDC37, CUL2, DMAP1, EP400, EPC1, EPHB3, HSP90AA1, HSP90AB1, ING3, INO80, INO80B, INO80C, INO80D, INO80E, IPO7, KAT5, MCRS1, MEAF6, MORF4L1,
MORF4L2, MRGBP, NFKB1, PAAF1, PSMA1, PSMA2, PSMA3, PSMA4, PSMA5, PSMA6, PSMA7, PSMB1, PSMB2, PSMB3, PSMB4, PSMB5, PSMB6, PSMC1, PSMC2, PSMC3, PSMC4, PSMC5, PSMC6, PSMD1, PSMD10,
PSMD11, PSMD12, PSMD13, PSMD14, PSMD2, PSMD3, PSMD4, PSMD6, PSMD7, PSMD8, PTPN2, RAD23B, RUVBL1, RUVBL2, SRCAP, SUMO2, TERF2, TFPT, TRDMT1, TRRAP, TXNL1, UBC, UCHL5, USP14, VPS72,
XPOT, YEATS4, YY1, ZNHIT1
